Fibroblast, Epithelium
Homo sapiens, CellMarker 2.0

Cell Ontology: CL:0000057
Papers: Spatiotemporal analysis of human intestinal development at single-cell resolution. Cell 2021 (PMID 33406409) | SARS-CoV-2 activates lung epithelial cell proinflammatory signaling and leads to immune dysregulation in COVID-19 patients. EBioMedicine 2021 (PMID 34311326) | Single-cell analysis of mouse and human prostate reveals novel fibroblasts with specialized distribution and microenvironment interactions. The Journal of pathology 2021 (PMID 34173975)
Tissue: Epithelium
Condition: normal

Marker genes (50):
- ALKAL2 (ALK and LTK ligand 2): experiment (PMID 33406409)
- APOD (apolipoprotein D): experiment (PMID 34173975)
- BMP2 (bone morphogenetic protein 2): experiment (PMID 33406409)
- BMP3 (bone morphogenetic protein 3): experiment (PMID 33406409)
- CCL21 (C-C motif chemokine ligand 21): experiment (PMID 33406409)
- CD24 (CD24 molecule): experiment (PMID 33406409)
- CENPF (centromere protein F): experiment (PMID 33406409)
- CLEC2B (C-type lectin domain family 2 member B): experiment (PMID 33406409)
- COL28A1 (collagen type XXVIII alpha 1 chain): experiment (PMID 33406409)
- COL6A5 (collagen type VI alpha 5 chain): experiment (PMID 33406409)
- COL9A3 (collagen type IX alpha 3 chain): experiment (PMID 33406409)
- CXCL10 (C-X-C motif chemokine ligand 10): experiment (PMID 33406409)
- CXCL13 (C-X-C motif chemokine ligand 13): experiment (PMID 33406409)
- DLK1 (delta like non-canonical Notch ligand 1): experiment (PMID 33406409)
- EBF2 (EBF transcription factor 2): experiment (PMID 33406409)
- EBF3 (EBF transcription factor 3): experiment (PMID 33406409)
- FBLN1 (fibulin 1): experiment (PMID 33406409)
- GDF10 (growth differentiation factor 10): experiment (PMID 33406409)
- GINS2 (GINS complex subunit 2): experiment (PMID 33406409)
- GPX3 (glutathione peroxidase 3): experiment (PMID 33406409)
- GREM1 (gremlin 1, DAN family BMP antagonist): experiment (PMID 33406409)
- HAND1 (heart and neural crest derivatives expressed 1): experiment (PMID 33406409)
- HMGA2 (high mobility group AT-hook 2): experiment (PMID 33406409)
- IFIT3 (interferon induced protein with tetratricopeptide repeats 3): experiment (PMID 33406409)
- INSC (INSC spindle orientation adaptor protein): experiment (PMID 33406409)
- LXN (latexin): experiment (PMID 33406409)
- MBP (myelin basic protein): experiment (PMID 33406409)
- MKI67 (marker of proliferation Ki-67): experiment (PMID 33406409)
- MMP11 (matrix metallopeptidase 11): experiment (PMID 33406409)
- NPY (neuropeptide Y): experiment (PMID 33406409)
- NR2F1 (nuclear receptor subfamily 2 group F member 1): experiment (PMID 33406409)
- OLFM3 (olfactomedin 3): experiment (PMID 33406409)
- OSR2 (odd-skipped related transciption factor 2): experiment (PMID 33406409)
- PCLAF (PCNA clamp associated factor): experiment (PMID 33406409)
- PDGFRA (platelet derived growth factor receptor alpha): experiment (PMID 34311326)
- PDLIM3 (PDZ and LIM domain 3): experiment (PMID 33406409)
- POSTN (periostin): experiment (PMID 33406409)
- PRRX1 (paired related homeobox 1): experiment (PMID 33406409)
- PTGDS (prostaglandin D2 synthase): experiment (PMID 33406409)
- PTN (pleiotrophin): experiment (PMID 33406409)
- RAMP1 (receptor activity modifying protein 1): experiment (PMID 33406409)
- SCN7A (sodium voltage-gated channel alpha subunit 7): experiment (PMID 33406409)
- SCUBE2 (signal peptide, CUB domain and EGF like domain containing 2): experiment (PMID 33406409)
- TFPI2 (tissue factor pathway inhibitor 2): experiment (PMID 33406409)
- THY1 (Thy-1 cell surface antigen): experiment (PMID 33406409)
- TNFSF11 (TNF superfamily member 11): experiment (PMID 33406409)
- TOP2A (DNA topoisomerase II alpha): experiment (PMID 33406409)
- TYMS (thymidylate synthetase): experiment (PMID 33406409)
- WNT4 (Wnt family member 4): experiment (PMID 33406409)
- WNT5B (Wnt family member 5B): experiment (PMID 33406409)
